inositol-1,3,4,5-tetrakisphosphate 3-phosphatase activity
Xenopus laevis, Gene Ontology annotations

Catalysis of the reaction: 1D-myo-inositol 1,3,4,5-tetrakisphosphate + H2O = 1D-myo-inositol 1,4,5-trisphosphate + phosphate.

Identifier: GO:0051717
Parent terms: is a inositol tetrakisphosphate phosphatase activity
Aspect: molecular function
Evidence codes: IEA electronic annotation; ISS sequence or structural similarity

Genes annotated directly (2):
- pten.L (phosphatase and tensin homolog L homeolog): enables, IEA; ISS
- pten.S (phosphatase and tensin homolog S homeolog): enables, IEA
